Organism: Homo sapiens
Source: miEAA, miRTarBase mature

microRNAs (1):
hsa-miR-26b-5p

microRNA set: CDH9
